Organism: Drosophila melanogaster
Source: FlyBase phenotype annotations (phenotypic class, or the anatomical structure affected)

Genes whose perturbation gives this phenotype (49):
- 18w (18 wheeler): 18w<03F247> PMID:26092715
- ago (archipelago): ago<12A021> PMID:26092715
- Antp (Antennapedia): Antp<10C062> PMID:26092715; Antp<12P003> PMID:26092715
- ap (apterous): ap<P44> PMID:26092715
- brat (brain tumor): brat<05P009> (increased number) PMID:26092715
- brm (brahma): brm<12C020> PMID:26092715
- Brr2 (Brr2 U5 snRNP complex subunit): Brr2<09C117> PMID:26092715; Brr2<13A036> PMID:26092715; Brr2<13C040> PMID:26092715; 1 more
- Cap-D2 (CAP-D2 condensin subunit): Cap-D2<09C106> PMID:26092715
- cas (castor): cas<08A008> PMID:26092715; cas<08P007> PMID:26092715; cas<13C011> PMID:26092715; 1 more
- Ctr9 (Ctr9): Ctr9<12P023> PMID:26092715; Ctr9<09P004> PMID:26092715
- CycE (Cyclin E): CycE<03F083> PMID:26092715; CycE<02C043> PMID:26092715; CycE<05P024> PMID:26092715
- CycT (Cyclin T): CycT<11A005> PMID:26092715
- dap (dacapo): dap<05P025> (increased number) PMID:26092715; dap<04P008> (increased number) PMID:26092715; dap<02P040> (increased number) PMID:26092715; 1 more
- dimm (dimmed): dimm<KG02598> PMID:26092715
- E2f1 (E2F transcription factor 1): E2f1<09C008> PMID:26092715
- eya (eyes absent): eya<07P019> PMID:26092715; eya<07A002> PMID:26092715
- gbb (glass bottom boat): gbb<03F122> PMID:26092715; gbb<04FK> PMID:26092715; gbb<1> PMID:26092715
- glu (gluon): glu<04C205> PMID:26092715
- grh (grainy head): grh<07C080> PMID:26092715; grh<05P010> PMID:26092715
- ind (intermediate neuroblasts defective): ind<10A013> (increased number) PMID:26092715
- kn (knot): kn<03P091> PMID:26092715; kn<05FT> PMID:26092715; kn<02F034> PMID:26092715
- kuz (kuzbanian): kuz<05C055> (increased number) PMID:26092715; kuz<02C041> (increased number) PMID:26092715; kuz<04C518> (increased number) PMID:26092715; 4 more
- lbe (ladybird early): lbe<12C005> PMID:26092715
- Mad (Mothers against dpp): Mad<03P001> PMID:26092715; Mad<05P001> PMID:26092715; Mad<07A005> PMID:26092715
- mira (miranda): mira<11A017> PMID:26092715
- mop (myopic): mop<13A023> PMID:26092715
- mute (muscle wasted): mute<03P101> PMID:26092715; mute<05FH> PMID:26092715
- nab (nab): nab<SH143> (first instar larval stage) PMID:17428824
- neur (neuralized): neur<13P010> (increased number) PMID:26092715
- Notum (notum): Notum<10A008> PMID:26092715
- Nup358 (Nucleoporin 358kD): Nup358<12A002> PMID:26092715; Nup358<11P014> PMID:26092715
- Pc (Polycomb): Pc<08P003> PMID:26092715
- Pcl (Polycomblike): Pcl<05F051> PMID:26092715; Pcl<05FAF> PMID:26092715; Pcl<04FG> PMID:26092715; 2 more
- pea (peanuts): pea<05C120> PMID:26092715; pea<01P030> PMID:26092715; pea<05P031> PMID:26092715; 1 more
- Pka-R1 (Protein kinase, cAMP-dependent, regulatory subunit type 1): Pka-R1<12C042> PMID:26092715; Pka-R1<12C042> (increased number) PMID:26092715
- Prp8 (pre-mRNA processing factor 8): Prp8<03F047> PMID:26092715
- Psc (Posterior sex combs): Psc<04P014> PMID:26092715; Psc<04P022> PMID:26092715; Psc<03C041> PMID:26092715
- Rcc1 (Regulator of chromosome condensation 1): Rcc1<08P014> PMID:26092715; Rcc1<08P004> PMID:26092715
- RNaseZ (Ribonuclease Z): RNaseZ<03P028> (increased number) PMID:26092715
- Sce (Sex combs extra): Sce<08C065> PMID:26092715
- Scm (Sex comb on midleg): Scm<12C011> PMID:26092715
- seq (sequoia): seq<03FH> (increased number) PMID:26092715
- sqz (squeeze): sqz<02102> (first instar larval stage) PMID:17428824
- sti (sticky): sti<12C001> PMID:26092715
- Surf6 (Surfeit 6): Surf6<12C004> (increased number) PMID:26092715
- svp (seven up): svp<11C115> PMID:26092715
- tin (tinman): tin<346> PMID:26092715
- wit (wishful thinking): wit<B11> PMID:26092715
- wor (worniu): wor<04C042> PMID:26092715

Phenotype: apterous-expressing neuron of the lateral cluster of the thorax Ap4
Apterous-expressing neuron of the lateral cluster that expresses the neuropeptide FMRFamide and is the last neuron of the cluster to be generated, after the Ap3 neuron (Benveniste et al., 1998; Baumgardt et al., 2007; Baumgardt et al., 2009). It projects its axon medially, below the ventrolateral, central lateral and central intermediate tracts and approaches the dorsal median tract from below, where it arborizes extensively (Santos et al., 2007). Unlike other Ap neurons, it innervates a thoracic dorsal neurohemal organ (Baumgardt et al., 2007).
Identifier: FBbt:00110872
Synonyms: Ap4 neuron; Ap4/FMRFa neuron; dFMRFa neuron; FMRF +ve Tv neuron; thoracic ventral neurosecretory cell; Tv4 neuron
Parent terms: is a endocrine neuron; is a larval neurosecretory neuron; is a apterous-expressing neuron of the lateral cluster of the thorax
